GO term: regulation of type I interferon production
Species: Macaca mulatta
Database: Gene Ontology annotations
Description: Any process that modulates the frequency, rate, or extent of interferon type I production. Type I interferons include the interferon-alpha, beta, delta, episilon, zeta, kappa, tau, and omega gene families.
Identifier: GO:0032479
Synonyms: regulation of type I IFN production
Parent terms: is a regulation of cytokine production
Regulates: regulates type I interferon production
Child terms with annotated genes: negative regulation of type I interferon production (33); positive regulation of type I interferon production (71); regulation of interferon-alpha production (25); regulation of interferon-beta production (47)
Aspect: biological process
Evidence codes: IEA electronic annotation

Genes annotated directly: involved in, IEA (5):
IRF8, RNF26, TBK1, TRAF3, TRIM56

Further genes annotated to more specific terms (101):
ARRDC4 ATG12 ATG5 CACTIN CD14 CGAS CHUK CTPS1 CUL3 DDX3X DHX33 DHX35 DHX36 DHX58 DHX9 G3BP1 GAPDH GBP7 GPATCH3 GSK3B HAVCR2 HMGB2 HSP90AA1 HSPD1 IFT54
IKBKE ILRUN IRAK1 IRF1 IRF2 IRF3 IRF5 IRF7 ISG15 KAT8 KPNA2 LILRB1 LOC693438 MAVS MMP12 MORC3 MPHOSPH8 MYD88 NMB NMBR NPLOC4 OAS1 OAS2 OAS3 PBLD
PLCG2 POLR3A POLR3B POLR3C POLR3D POLR3F POLR3G PPHLN1 PPM1B PQBP1 PTPN11 PTPN22 PTPRS PYCARD RAB2B RBX1 REL RELB RIGI RIOK3 RNF125 RNF135 RNF216 SETD2 SIGLEC1
STAT1 STING1 SYK TANK TASOR2 TICAM1 TLR3 TLR4 TLR7 TLR8 TLR9 TOMM70 TRAF3IP3 TRAF6 TRAIP TRIM15 TRIM27 TRIM28 TRIM65 UAP1 UFD1 USP22 XAF1 XIAP YY1
ZCCHC3
